Organism: Xenopus laevis
Source: Alliance of Genome Resources disease annotations
Evidence codes: IEA electronic annotation

Associated genes (12):
- atcay.L: implicated via orthology, IEA based on ATCAY (Hsa)
- atcay.S: implicated via orthology, IEA based on ATCAY (Hsa)
- caprin1.L (cell cycle associated protein 1 L homeolog): implicated via orthology, IEA based on CAPRIN1 (Hsa)
- caprin1.S (cell cycle associated protein 1 S homeolog): implicated via orthology, IEA based on CAPRIN1 (Hsa)
- frmd4a.L (FERM domain containing 4A L homeolog): implicated via orthology, IEA based on FRMD4A (Hsa)
- frmd4a.S (FERM domain containing 4A S homeolog): implicated via orthology, IEA based on FRMD4A (Hsa)
- l2hgdh.L (L-2-hydroxyglutarate dehydrogenase L homeolog): implicated via orthology, IEA based on L2HGDH (Hsa)
- polg.L (polymerase (DNA) gamma, catalytic subunit L homeolog): implicated via orthology, IEA based on POLG (Hsa)
- rpgrip1l.L (RPGRIP1-like L homeolog): implicated via orthology, IEA based on RPGRIP1L (Hsa)
- samd9l.L (sterile alpha motif domain containing 9-like L homeolog): implicated via orthology, IEA based on SAMD9L (Hsa)
- syne1.L (spectrin repeat containing, nuclear envelope 1 L homeolog): implicated via orthology, IEA based on SYNE1 (Hsa)
- syne1.S (spectrin repeat containing, nuclear envelope 1 S homeolog): implicated via orthology, IEA based on SYNE1 (Hsa)

Further genes annotated to more specific terms (149):
afg3l2.L agtr1.L agtr1.S ano10.L aptx.L atg5.L atg7.L atm.L atn1.L atn1.S atp8a2.L atxn1.L atxn1.S atxn10.L atxn2.L atxn2.S atxn3.L atxn3.S atxn7.L atxn7.S bax.L bax.S becn1.L brf1.L brf1.S
ca8.L ca8.S cacna1a.L cacna1a.S cacna1g.L cacna1g.S cacnb4.L cacnb4.S camta1.L camta1.S ccdc88c.L ccdc88c.S coa7.L coa7.S coq8a.L coq8a.S cwf19l1.L dab1.L dab1.S dnajc19.L dnmt1.L dnmt1.S eef2.2.S eef2.L eef2.S
elovl4.L elovl4.S elovl5.L elovl5.S fat2.L fat2.S fgf14.L fgf14.S fxn.L gdap2.S grid2.S grm1.L grm1.S hdac4.L hdac4.S ifng.L ifng.S ift140.L il6.L il6.S itm2b.L itpr1.L itpr1.S kcnd3.L kcnd3.S
mre11.L msto1.L nop56.L nptx1.L pcna.L pcna.S pik3r5.L pik3r5.S pitrm1.L pld3.L pld3.S pmpca.L pmpca.S pnkp.S pnpla6.L pnpla6.S pnpt1.S polr3b.S ppp2r2b.L ppp2r2b.S prdx3.L prdx3.S prkcg.L prkcg.S pum1.L
pum1.S rab3a.L rab3a.S rfc1.L rnf216.L rubcn.L sacs.L scyl1.L setx.L slc1a3.L slc1a3.S slc9a1.L slc9a1.S snx14.L sptbn2.L sptbn2.S stub1.L stub1.S syt14.L syt14.S tardbp.L tardbp.S tbp.L tbp.S tdp1.L
tdp2.S thap11.L thap11.S thg1l.L top1mt.L tpp1.L trpc3.L trpc3.S ttbk2.L ttbk2.S ttpa.L twnk.L uba5.S vldlr.L vldlr.S vps13d.L vps41.L vps41.S vwa3b.L wdr81.L xrcc1.L xrcc1.S zfhx3.L zfhx3.S

Disease: cerebellar ataxia
A hereditary ataxia that is characterized by ataxia originating in the cerebellum.
Identifier: DOID:0050753
Synonyms: adiadochokinesis; cerebellar ataxias; Cerebellar Dysmetria; Cerebellar Hemiataxia; Cerebellar Incoordination; Cerebellar Incoordinations
Parent terms: is a hereditary ataxia; is a Spinocerebellar Ataxias
Child terms with annotated genes: autosomal recessive cerebellar ataxia (72); episodic ataxia type 5 (2); episodic ataxia type 6 (2); hypomyelinating leukodystrophy 8 (1); ITM2B-related cerebral amyloid angiopathy 2 (1); cerebellar ataxia, neuropathy, and vestibular areflexia syndrome (1); mitochondrial myopathy and ataxia (1); cerebellofaciodental syndrome (2); 3-methylglutaconic aciduria type 5 (1); short-rib thoracic dysplasia 9 with or without polydactyly (1); familial hemiplegic migraine 1 (2); Gillespie syndrome (2); Gordon Holmes syndrome (3); autosomal dominant cerebellar ataxia (73)
